AC114730.11
Homo sapiens, miEAA, NPInter mature

microRNAs (6):
hsa-miR-296-3p, hsa-miR-21-3p, hsa-miR-202-3p, hsa-miR-485-3p, hsa-miR-6884-5p, hsa-miR-590-3p
